Organism: Homo sapiens
Source: Harmonizome dataset HPO Gene-Disease Associations
Set type: phenotype
Association: gene-phenotype associations by mapping disease genes to disease phenotypes
Measurement: association by data aggregation

Genes (22):
- ACVRL1 (activin A receptor like type 1)
- SMAD4 (SMAD family member 4)
- PTH1R (parathyroid hormone 1 receptor)
- BRAF (B-Raf proto-oncogene, serine/threonine kinase)
- SDHD (succinate dehydrogenase complex subunit D)
- IDH1 (isocitrate dehydrogenase (NADP(+)) 1)
- ENG (endoglin)
- PTEN (phosphatase and tensin homolog)
- KLLN (killin, p53 regulated DNA replication inhibitor)
- MAMLD1 (mastermind like domain containing 1)
- SDHB (succinate dehydrogenase complex iron sulfur subunit B)
- IDH2 (isocitrate dehydrogenase (NADP(+)) 2)
- KRAS (KRas proto-oncogene, GTPase)
- MTM1 (myotubularin 1)
- GNPTAB (N-acetylglucosamine-1-phosphate transferase subunits alpha and beta)
- NOTCH1 (notch receptor 1)
- SDHC (succinate dehydrogenase complex subunit C)
- AKT1 (AKT serine/threonine kinase 1)
- HRAS (HRas proto-oncogene, GTPase)
- PIK3CA (phosphatidylinositol-4,5-bisphosphate 3-kinase catalytic subunit alpha)
- HOXD13 (homeobox D13)
- GDF2 (growth differentiation factor 2)

Gene set: cavernous hemangioma
Link: http://compbio.charite.de/hpoweb/showterm?id=HP:0001048
